Disease: congenital muscular dystrophy with cataracts and intellectual disability
Species: Rattus norvegicus
Database: Rat Genome Database disease ontology annotations
Description: A congenital muscular dystrophy characterized by onset of progressive muscle weakness in early childhood with autosomal recessive inheritance that has material basis in homozygous or compound heterozygous mutation in the INPP5K gene (607875) on chromosome 17p13.
Identifier: DOID:0080197
Synonyms: congenital muscular dystrophy with cataracts and impaired intellectual development; MDCCAID
Parent terms: is a congenital muscular dystrophy; is a autosomal recessive disease; is a intellectual disability; is a limb-girdle muscular dystrophy; is a cataract
Evidence codes: ISO sequence orthology

Genes annotated directly (1):
- Inpp5k (inositol polyphosphate-5-phosphatase K): ISO from OMIM; ISO from ClinVar PMID:25741868
